GO term: all-trans-retinol dehydrogenase (NAD+) activity
Species: Macaca mulatta
Database: Gene Ontology annotations
Description: Catalysis of the reaction: all-trans-retinol--[retinol-binding protein] + NAD+ = all-trans-retinal--[retinol-binding protein] + H+ + NADH. Recognizes the substrate both in free form and when bound to cellular-retinol-binding-protein (CRBP1), but has higher affinity for the bound form.
Identifier: GO:0004745
Parent terms: is a alcohol dehydrogenase (NAD+) activity
Aspect: molecular function
Evidence codes: IBA biological aspect of ancestor; IEA electronic annotation; ISS sequence or structural similarity

Genes annotated directly (1):
- AKR1C1 (aldo-keto reductase family 1, member C1 (dihydrodiol dehydrogenase 1; 20-alpha (3-alpha)-hydroxysteroid dehydrogenase)): enables, ISS

Genes annotated directly: enables, IEA (4):
ADH4, DHRS7C, LOC711440, RDH10

Genes annotated directly: enables, IBA (6):
RDH16 ADH6 LOC100424103 ADH1A2 LOC713738 DHRS3

Genes annotated directly: enables, IBA; IEA (8):
DHRS9 RDH12 SDR9C7 RDH5 RDH8 ADH1B HSD17B6 SDR16C5
